Term: eosinophil
Species: Homo sapiens
Database: TISSUES (Jensen lab), knowledge channel; confidence from 1 to 5
Description: A white blood cell or other granulocyte with cytoplasmic inclusions readily stained by eosin.
Identifier: BTO:0000399
Parent terms: is a granulocyte
Aspect: BrendaTissueOBO

Genes annotated directly: confidence 4, UniProtKB-RC (7):
- GAB3 (GRB2 associated binding protein 3)
- ALOX15 (arachidonate 15-lipoxygenase)
- PDGFRA (platelet derived growth factor receptor alpha)
- PRSS21 (serine protease 21)
- FIP1L1 (factor interacting with PAPOLA and CPSF1)
- SIGLEC8 (sialic acid binding Ig like lectin 8)
- HRH4 (histamine receptor H4)
